Transcription factor: ZNF157 (zinc finger protein 157)
Species: Homo sapiens
Database: ChEA3 tissue library, skin
Content: genes co-expressed with the factor in samples of this tissue

Co-expressed genes (300):
RP1L1, AL354828.2, IGHVII-20-3, TMEM145, PNLIPRP1, AL645728.1, TMEM105, MRPS17P1, AC004953.1, IL12RB1, LAT2, C5AR1, CABP4, AC007347.1, CEACAM8, FTLP6, CTD-2521M24.4, SULT2A1, IGHVII-30-43, RP11-346I3.2, CATSPERG, ZNF396, HCAR1, RP11-382D8.5, AL691477.1,
BNIP3P28, LRMDA, IZUMO2, HSPE1P10, CD22, TMEM266, INGX, RASL10B, C5AR2, AC005086.2, RP11-307A17.2, CFAP107, AC090154.1, KCTD19, PDZD7, SLC13A5, RP11-231P20.2, DIRAS2, ELOCP33, AC004824.1, AC004824.2, DACT3, CTC-281F24.3, HAMP, ADGRD2,
GRM7, SMIM31, RP4-701O16.5, SCIMP, CFAP97D1, AC009967.3, C2orf81, NECTIN4-AS1, RP5-1198O20.5, RP11-551L14.4, AC069542.1, FLJ42102, TBC1D30, RP13-198D9.4, AP006285.1, AP006285.2, CLEC3A, TRIM73, AC092933.4, SLC26A8, PIP5KL1, TMEM213, RHBG, SAG, FRRS1L,
ZBTB8B, MEFV, MDS2, PRR19, STMND1, AARD, MAST1, AL353898.1, RP11-58E21.1, ZNF713, CHRNB4, CTB-159G17.3, AC093826.1, CD33, KCNN1, AC105339.1, LRRD1, ATP1A4, MAS1, ETNPPL, NIM1K, RASGRP3, RP11-111M22.2, PABIR3, ARL11,
CHRM5, ANKS3, ANKLE1, RP11-270M14.1, NSRP1, AL353662.1, ZNF556, CDC20B, PRSS27, TSLIG3C, AC016712.1, STKLD1, KIF6, KLRC1, IZUMO1, ACTG1P9, MYCBPAP, KCP, OLA1P2, GDPD1, CTRC, ZBTB3, CATIP, AGMAT, RBM22P2,
RP11-531F16.3, RP11-347C12.3, RP11-2I17.1, ZNF283, CTB-134H23.3, SPIB, DNAJC5B, YWHAQP5, KLB, HAP1, MRPL57P6, ST8SIA5, RPL18AP17, TMEM130, SLC12A3, ADARB2, TMPRSS3, TLCD3B, LRRC74BNL, ADAM29, FCN1, CTD-2526L21.2, AC073657.1, SPMIP8, OR7E94P,
TCF23, AC111200.2, HSCB, VSTM1, AC110926.4, MORN3, RP1-217P22.2, HYAL4, ZNF611, AL049794.1, PTGES3L, ZNF19, CTB-159G17.4, CYP1A2, IGHVII-60-1, ZNF674, RP11-52B19.10, RP11-339B9.1, GTF2IP11, FABP2, RP11-624J6.2, KCNG4, FAM227A, SLC28A2, RP11-586D19.1,
NLRP12, AC074019.2, CRX, ZSCAN5A, NLRP11, FCAR, MTND4LP19, CDH17, BCL2L14, RP11-124D2.7, CH17-60O17.11, IGHVII-44-2D, E2F3P2, NCMAP, ABHD1, USP9YP27, RSPH10B2, HMGB1P8, FBXW10, NPFFR1, GP2, RP1-139G21.4, ANKRD62, PSPN, ZNF567,
OR8I4P, RPL29P25, LL22NC03-30E12.11, TPTE2P2, CEACAM22P, SYNE4, MYT1L, VSIG1, APOC1P1, F2RL3, CLNK, SV2C, ABHD17AP7, ANXA13, VENTXP4, RP11-570L14.1, CMB9-22P13.1, GPM6BP3, LRRC36, AP4S1, PRAM1, RPH3A, IGHV3-57, RP11-444E17.6, KCNK3,
AC131263.1, XXBAC-BPG299F13.15, HMGB1P39, SLC19A4P, ZIM3, SNX29P2, RP13-177J6.4, CH507-154B10.3, RP1-300I2.3, LRRC74B, FRMPD3, RP11-809N15.3, SLC36A2, CTC-454I21.3, RP11-321E2.12, RP11-229P13.2, BRDT, RP11-515E23.1, ZFR2, SLC19A3, CPAMD8, RP5-831C21.1, IYD, AC136289.1, AC005086.1,
KRT42P, CCDC198, VWCE, IFNA16, TRMT10B, REXO1L4P, RP11-552J9.13, TAF1L, RP11-89M20.1, BECN1P2, SWSAP1, PDE4C, LILRB1, NYAP2, CTD-3051L14.14, MAP4K1, CTCFL, CASP16P, PRSS40A, SYT17, USP9YP19, OR13I1P, USP17L5, OLA1P3, SEC14L3,
TERB1, ASB18, RP11-73B2.3, WDR31, MRO, PNLIPP1, RP4-666O22.3, KRTAP9-6, SLC11A1, GFI1B, MTCO1P25, USP9YP8, MTND4P30, ABCC6, ERN2, PRAMEF35P, SIDT1, OR10G6, TTC16, TMEM150B, RP11-333E13.4, RP3-499B10.3, PLA2G2C, IGLC4, GABRA1
